Disease: cirrhosis, familial
Species: Homo sapiens
Database: GenCC gene-disease validity submissions
Identifier: MONDO:0007329

Genes (2):
- KRT18 (keratin 18): limited (autosomal recessive, Labcorp Genetics (formerly Invitae)) PMID:8522591
- KRT8 (keratin 8): limited (autosomal recessive, Labcorp Genetics (formerly Invitae)) PMID:11372009 PMID:22419260; limited (unknown, Laboratory for Molecular Medicine); limited (autosomal dominant, PanelApp Australia) PMID:11372009 PMID:12724528

Shown not to apply (1):
- UTP4 (UTP4 small subunit processome component): disputed evidence (autosomal recessive, Ambry Genetics)
